# extracellular matrix assembly

Organism: Mus musculus
Source: Gene Ontology annotations
Aspect: biological process
Evidence codes: IBA biological aspect of ancestor; IDA direct assay; IEA electronic annotation; IMP mutant phenotype; ISO sequence orthology; ISS sequence or structural similarity

The aggregation, arrangement and bonding together of the extracellular matrix.

Genes annotated directly (16):
- Col1a2 (collagen, type I, alpha 2): acts upstream of or within, IMP PMID:22910579
- Col6a1 (collagen, type VI, alpha 1): acts upstream of or within, IMP PMID:19114551
- Dag1 (dystroglycan 1): involved in, IMP (occurs in myotube) PMID:10366602
- Eln (elastin): involved in, IMP (part of aortic valve morphogenesis) PMID:20576933
- Fkbp10 (FK506 binding protein 10): acts upstream of or within, IMP PMID:28774593
- Gas6 (growth arrest specific 6): involved in, ISS; IEA
- Gpm6b (glycoprotein m6b): involved in, ISS; IEA; ISO
- Hapln2 (hyaluronan and proteoglycan link protein 2): acts upstream of or within, IMP (occurs in node of Ranvier) PMID:20181608
- Has1 (hyaluronan synthase 1): involved in, IDA PMID:10455188; IBA
- Has2 (hyaluronan synthase 2): involved in, IDA PMID:10455188; IBA
- Has3 (hyaluronan synthase 3): involved in, IDA PMID:10455188; IBA
- Prickle1 (prickle planar cell polarity protein 1): involved in, IMP PMID:19706528
- Qsox1 (quiescin Q6 sulfhydryl oxidase 1): involved in, IBA; IEA; ISO
- Qsox2 (quiescin Q6 sulfhydryl oxidase 2): involved in, IBA
- Smpd3 (sphingomyelin phosphodiesterase 3, neutral): acts upstream of or within, IMP PMID:22910579
- Tgfb1 (transforming growth factor, beta 1): involved in, IDA PMID:19734317; IEA; ISO

Further genes annotated to more specific terms (23):
- Lamb3 (laminin, beta 3)
- Lamb2 (laminin, beta 2)
- Lamb1 (laminin B1)
- Plod3 (procollagen-lysine, 2-oxoglutarate 5-dioxygenase 3)
- Atp7a (ATPase, copper transporting, alpha polypeptide)
- Ntn4 (netrin 4)
- Ramp2 (receptor (calcitonin) activity modifying protein 2)
- Emilin1 (elastin microfibril interfacer 1)
- Tnxb (tenascin XB)
- Efemp2 (epidermal growth factor-containing fibulin-like extracellular matrix protein 2)
- Ihh (Indian hedgehog)
- Thsd4 (thrombospondin, type I, domain containing 4)
- Fbn1 (fibrillin 1)
- Pxdn (peroxidasin)
- Col8a2 (collagen, type VIII, alpha 2)
- Megf9 (multiple EGF-like-domains 9)
- Mfap4 (microfibrillar-associated protein 4)
- Col3a1 (collagen, type III, alpha 1)
- Ltbp4 (latent transforming growth factor beta binding protein 4)
- Myh11 (myosin, heavy polypeptide 11, smooth muscle)
- Col8a1 (collagen, type VIII, alpha 1)
- Fbln5 (fibulin 5)
- Lox (lysyl oxidase)

Identifier: GO:0085029
Parent terms: is a cellular component assembly; is a extracellular matrix organization
Child terms with annotated genes: vitelline membrane formation (1); elastic fiber assembly (12); basement membrane assembly (10)
